HESX1 (HESX homeobox 1)
Homo sapiens, ChEA3 tissue library, skin

Content: genes co-expressed with the factor in samples of this tissue

Co-expressed genes (300):
NAP1L2 H3-3A KDM2B CDX4 PPM1B MBTD1 PPP4R3A P2RY1 PANK1 YTHDF2 AK4 SRSF2 PHYHIPL GPR27 LSM14A PTMA CCDC152 XK TSPAN13 UNC5CL RP11-569G9.7 GATM NPY1R NHLH2 AXIN2
ANKRD46 CLDN8 NPTN HNRNPA0 AUTS2 RP11-35D5.4 ZNF273 ID4 ZNF711 YTHDC1 ADSS2 TRA2A CH507-9B2.9 SIAH1 NPY5R HIPK1 VBP1 MRFAP1L1 OTUD1 CD9 CYYR1 PLAAT1 MMD RAB14 GCA
HEY2 PCMTD1 ZFAND6 TMPRSS11GP CLINT1 TRIT1 GCH1 BTC CLCN4 ARL6IP6 RALA RAB6A SLC19A2 MKRN1 MAT2B GIPC2 YTHDF1 ARHGEF35 PDCD4 LRIT2 RTN1 ZBTB18 PAQR3 RTN3 STK26
PCDHB4 PRRC1 NMU ZRANB2 ARGLU1 RMND5A REEP1 ZNF418 GPBP1L1 LRRC1 KIF21A GRIP1 OARD1 UBE2E2 KLRF2 OTUD7A CD1A TUSC1 POLR2M C2orf69 VANGL2 PPP1R2 UBE4B BCL11B AADACL2
GJA1 NMNAT3 AP1AR RAB1A OR7E28P DNAJB6 PLEKHF2 TNFRSF13C CDC37L1 ZC2HC1A GLCCI1 RAD23B USP6 LDLRAD3 TNFRSF11A PREPL MYRFL GALNT1 ITM2A GLB1L3 SMNDC1 SPAG16 STK24 PUS7 PPP6C
UBE2D1 RERGL NDUFA5 CD1E NAB1 SMARCAD1 MEAF6 RP11-478C6.6 COIL KLRA1P SUMO2 WIF1 RPS20 PARD6B CLCN3 SORD ANKRD62P1 CLPX CUL4A C11orf71 SH3BP2 TAF4 MAP4K5 PCDHB10 CAPZA3
CTD-2287O16.1 TFAP2C SS18L1 RPL24 ZNF204P CTD-2290C23.1 RAB28 SMIM13 TTC32 MIER3 RNF149 ABHD17B HMGN3 HAL KLF5 FAM135A ZPR1 ZBTB39 SRRM1 IMPACT SINHCAF RPL22 GOLPH3 CLEC2A CA13
ZBTB6 CPEB2 GDPD2 RPL23 PARG ATF1 KCNJ1 NEBL PSG2 GTF2IP1 CNTD1 MAF CTDSPL2 CNOT6 ZNF649 CCL15-CCL14 FAM76B ANGPTL5 ISOC1 RWDD4 GRSF1 RALYL MYLK4 CCDC117 UBP1
PPP1R14C FBXW7 DYNC1LI2 FGFR2 TOB2 GLTP ENDOU AC109829.1 BRWD3 MPP7 CYP4X1 DLG5 H3-3B TRIM36 CPEB3 PKIA SPIN4 ALG13 CTD-2104P17.1 MAL2 FEM1B RIOX2 AC025335.1 RPL27 TET3
BMP7 UNG MYB SLC22A3 FOXQ1 RPL36AP43 PTGDR LYPLA1 RP11-203I16.7 GRHL2 PSMD5 DLG2 SUDS3 TSPAN8 RPS4XP22 PHF10 ARHGAP12 P2RY14 MTATP6P26 SLC22A5 EGLN1 ACADL HOOK1 BTBD16 GABARAPL2
HNRNPA3 CLDND1 AL928654.7 APELA PTPRO SP4 TUFT1 TMEM100 NAP1L3 CLDN16 LRRC75A RMI1 IKZF5 ZNF677 CXADR UBTD2 SLC28A3 LAPTM4A ZBTB14 FAM153A NDFIP2 KMT2E WNT16 GID8 SLC49A4
IL33 CLDN23 CHPT1 VPS36 TMED2 C1orf210 CNTNAP3B JARID2 CHSY1 RUNDC3B C5orf15 LRRC8B SH3D19 HOMER1 CCNJ KLF11 SLC30A9 REST RASL11B MTND5P26 MAGT1 BPIFC TMX1 SAV1 ETV3
